Organism: Homo sapiens
Source: GenCC gene-disease validity submissions

Genes (1):
- COASY (Coenzyme A synthase): limited (autosomal recessive, Ambry Genetics); strong (autosomal recessive, Genomics England PanelApp); strong (autosomal recessive, Labcorp Genetics (formerly Invitae)) PMID:24360804 PMID:27021474; supportive (autosomal recessive, Orphanet) PMID:24360804; 1 more

Disease: neurodegeneration with brain iron accumulation 6
Identifier: MONDO:0014290
